# 20406893-Table1b

Organism: Homo sapiens
Source: Harmonizome dataset GeneSigDB Published Gene Signatures
Set type: PubMedID
Association: gene-PubMedID associations by PubMedID of publication reporting gene signature
Measurement: association by data aggregation

Genes (27):
MIR124-1 MIR153-1 MIR107 MIR133B MIR139 MIR154 MIR370 MIR128-1 MIR338 MIR203A MIR299 MIR369 MIR98 MIR128-2 MIR137 MIR143 MIR126 MIR133A1 MIR124-2 MIR26B MIR323A MIR132 MIR328 MIR129-1 MIR33A
MIR218-1 MIR136

Study: PMID:20406893
Link: http://genesigdb.org/genesigdb/signaturedetail.jsp?signatureId=20406893-Table1b
